# regulation of platelet aggregation (GO:0090330)

Organism: Rattus norvegicus
Source: miEAA, GO Annotations indirect mature

microRNAs (1):
rno-miR-542-3p
